Organism: Homo sapiens
Source: UniBind robust binding sites (part 8 of 10)
Method: ChIP-seq peaks with a well-placed motif match, within 1000 bases of a transcription start site; from most of the collection's experiments

Genes with a site, most supported first, continued:
ENSG00000234648, AL162151.3, AL163974.1, ENSG00000223403, ENSG00000258959, AL132801.1, CDC42BPB, ENSG00000289207, ENSG00000288610, ENSG00000270705, AL161669.3, RAP2CP1, AL049840.6, MIR203A, MIR203B, AL583722.3, MIR4710, CLBA1, ENSG00000258154, RPS20P33, IGHV1-3, ENSG00000289598, IGHVIII-38-1, IGHV3-69-1, IGHV4-80,
ENSG00000279628, MKRN3, ENSG00000260232, SNORD116-28, UBE3A, MIR4715, LINC02346, ENSG00000258970, AC104002.2, AC021979.1, ENSG00000232431, PDCD6IPP2, ENSG00000271616, ENSG00000291258, AC127522.1, AC102941.2, ENSG00000260382, EMC4, ENSG00000259585, DPH6-DT, MEIS2, ENSG00000270304, AC116158.2, ENSG00000259580, GPR176,
GPR176-DT, BUB1B, RNA5SP392, RPL9P27, ZFYVE19, MGA, LOC105370792, ENSG00000259418, SLC28A2-AS1, AC051619.11, ENSG00000259342, AC009558.2, AC092078.1, HDC, RNA5SP395, ENSG00000279665, MIR4713HG, AC020891.2, ENSG00000259180, AC084781.1, AC084781.2, CCNB2, AC092757.3, FAM81A, ANXA2,
GOLGA2P11, USP3-AS1, DAPK2-AS1, ZNF609, PIF1, PARP16, SCARNA14, ENSG00000242634, MAP2K5-DT, ENSG00000289525, ENSG00000260037, RNA5SP399, PML, CIMAP1C, RN7SL510P, ENSG00000259630, AC087286.4, DET1, ENSG00000259350, ENSG00000260123, WDR93, PEX11A, ENSG00000259677, ARPIN, ARPIN-AP3S2,
HDDC3, ENSG00000289200, ENSG00000289017, ARRDC4, RNU6-1186P, MIR4714, LUNAR1, LYSMD4, RNA5SP402, AC019254.2, RNU6-807P, TM2D3, PDIA2, RAB11FIP3, STUB1, CIAO3, AL133297.1, LOC105371046, PGP, TEDC2-AS1, SRRM2, SRRM2-AS1, MTND1P8, ENSG00000275515, NAGPA,
RNU6-457P, RNU6-328P, ABAT, LINC01195, AC007221.1, AC027277.2, AC136443.3, MIR3179-1, MYH11, AC130456.4, ACSM5, ENSG00000275908, ENSG00000257408, LOC100421173, AC109449.1, MIR3680-2, MAZ, AC009133.2, TMEM219, TBX6, SNORA80C, RNU7-61P, RNF40, CFAP119, ENSG00000261487,
ORC6, MYLK3, ENSG00000260889, LOC100420642, CNEP1R1, AC007610.5, NOD2, MIR3181, AC007496.2, ENSG00000260765, CES5A, ENSG00000205361, ENSG00000291095, ARL2BP, CX3CL1, GINS3, AC009118.2, AC040174.1, AC040174.2, AC093536.2, LINC02126, ELMO3, LRRC36, DPEP2, AC020978.6,
ENSG00000260441, UTP4, CHTF8, DERPC, VPS4A, PDXDC2P, ENSG00000290709, DDX19A, DDX19A-DT, ST3GAL2, ENSG00000279123, LOC102723786, ENSG00000247324, ZNF19, RNU6-208P, AC116667.1, AC087565.2, CTRB1, CPHXL, AC009139.2, VAT1L, ENSG00000279129, RNA5SP431, ENSG00000260706, ENSG00000278985,
C16orf46, ENSG00000245059, PPIAP51, ENSG00000289733, LOC101928446, AC010551.2, AC018695.2, LINC00917, FENDRR, MTHFSD, FLJ30679, ENSG00000289423, CA5A, AC138028.6, TRAPPC2L, ENSG00000256982, AC092120.1, CENPBD1P, AFG3L1P, AC133919.2, ENSG00000183688, GLOD4, MRM3, ENSG00000262434, ABR,
MIR22, AC005696.2, ENSG00000262519, ENO3, SPAG7, RNASEK-C17orf49, BACC1, YBX2, TNFSF12, TNFSF12-TNFSF13, RNF227, CTC1, SPDYE4, RPL19P18, TMEM220, TMEM220-AS1, ENSG00000285220, ELAC2, HS3ST3B1, RN7SL792P, AC002553.1, ENSG00000225442, MED9, ENSG00000290655, AC007952.4,
SNORD3D, MIR1180, RPS2P46, RPL17P43, TUFMP1, RPS16P8, ENSG00000265453, NLK, H3P41, AC010761.2, RNU4-34P, AC068025.1, AC104982.2, ENSG00000264958, AC130324.1, DPRXP4, MIR4733HG, MIR4733, MYO1D, SPACA3, AC003687.1, CCL7, ENSG00000275688, CCL15, ENSG00000279119,
RNA5SP440, LRRC37A11P, ERBB2, ENSG00000279199, ENSG00000279806, KRTAP3-1, ENSG00000248807, AC125257.1, KCNH4, AC107993.1, LOC124900400, RNU2-4P, ENSG00000288909, SOST, AC003043.1, GPATCH8, KIF18B, ENSG00000267334, PLCD3, ENSG00000264070, ENSG00000291175, MAPK8IP1P1, ENSG00000289729, LRRC37A, CDC27,
AC018521.7, HOXB3, MIR10A, AC091179.1, GIP, AC027801.3, LRRC59, MYCBPAP, AC021491.1, AC005921.2, LUC7L3, ANKRD40CL, MIR8059, AC005920.4, SPAG9, ENSG00000279743, C17orf67, ENSG00000262408, OR4D1, OR4D2, NDUFB8P2, ENSG00000272164, AC015923.1, ENSG00000271919, PSMC5,
FTSJ3, ENSG00000270870, ENSG00000264630, ENSG00000289587, AC134407.1, KPNA2, ENSG00000290646, AC005332.2, AC005332.7, ABCA9, SLC39A11, RPL38, LOC107985074, CD300H, CDR2L, MRPL58, ENSG00000270993, NT5C, AC011933.2, MYO15B, ACOX1, TEN1, TEN1-CDK3, EVPL, MFSD11,
SRSF2, MIR636, RN7SL454P, C1QTNF1-AS1, FAAP100, HGS, ARL16, PCYT2, CSNK1D, NARF, NARF-AS2, ENSG00000289945, ZNF750, USP14, ENSG00000289061, AP000919.4, GAPLINC, RN7SL39P, ENSG00000279885, LAMA1, MTCL1, AP005899.2, TWSG1-DT, AP005209.2, ENSG00000266995,
RN7SL362P, ENSG00000283294, LINC01906, LINC01443, AP005121.2, ENSG00000263748, AC106037.3, MIR133A1HG, ATP7BP1, RMC1, NPC1, ANKRD29, ENSG00000266520, ENSG00000285595, AC110603.1, ENSG00000276486, AC009831.1, MEP1B, LOC101927879, RNU6-1242P, AC110014.1, ENSG00000280365, AC090241.3, SMAD2, RNU6-708P,
ENSG00000279250, AC100778.1, RPLP0P11, AC007673.1, LINC01929, TCF4-AS1, LINC01926, ENSG00000267487, ENSG00000214318, AC090358.1, DSEL, DSEL-AS1, AC040896.1, SOCS6, RNA5SP460, FBXO15, AC123786.3, AC091027.1, ENSG00000279637, MADCAM1, MISP, ABCA7, KLF16, IZUMO4, MOB3A,
DOT1L, SPPL2B, LSM7, RN7SL121P, AC092068.2, HDGFL2, LOC101928844, ACSBG2, ENSG00000267952, MCEMP1, AC022146.2, RAB11B, RAB11B-AS1, MARCHF2, HNRNPM, PRAM1, MUC16, ZNF266, ENSG00000287275, ZNF562, OLFM2, PPAN, PPAN-P2RY11, MRPL4, ICAM3,
TYK2, AC011461.1, ATG4D, KRI1, C19orf38, LDLR, SPC24, ZNF440, ZNF844, PGK1P2, GCDH, LYL1, ENSG00000213253, ENSG00000267582, MIR27A, MIR24-2, AC008569.1, PTGER1, OR7A5, ENSG00000269552, AC005776.2, OR1AB1P, AC020917.2, EPS15L1, ABHD8,
MVB12A, AC010319.3, TMEM221, COPE, DDX49, MIR640, ENSG00000268326, ENSG00000268357, ZNF708, ZNF492, AC022145.1, ZNF724, VN1R92P, ENSG00000240231, ENSG00000233836, BNIP3P40, LOC124904682, C19orf12, ENSG00000289030, AC020912.1, GPATCH1, ENSG00000289378, GRAMD1A, ENSG00000269303, GAPDHS,
HAUS5, HAUS5-DT, NFKBID, ZNF565, ZNF585A, WDR87, MAP4K1, EIF3K, ENSG00000288919, ENSG00000268243, AKT2, COQ8B, AC011510.1, PSG4, ENSG00000204933, L34079.3, SMG9, CEACAM22P, APOE, CLASRP, MEIOSIN, SYMPK, PPP5D1P, CALM3, MIR3190,
KCNA7, TEAD2, PIH1D1, IL4I1, ATF5, NUP62, NAPSA, SHANK1, LOC105372441, KLK3, KLK12, ENSG00000268581, SIGLECL1, ENSG00000269021, ZNF175, HAS1, ZNF615, ENSG00000268015, MIR643, ZNF480, ZNF610, ZNF665, ZNF845, MIR1323, LILRB4,
NCR1, SHISA7, ENSG00000269859, ZNF784, CCDC106, ENSG00000266907, ZIM2-AS1, ZNF749, VN1R1, ZNF776, ZNF587, ENSG00000233684, AC144450.1, AC010729.2, AC092617.1, KIDINS220, AC010969.1, HPCAL1, LOC101929691, ODC1, SNORA80B, ENSG00000257135, LINC01954, ENSG00000230154, LOC124906141,
ENSG00000229087, LOC105373440, SLC7A15P, HS1BP3, ENSG00000228999, LINC01884, NCOA1, ENSG00000286707, KCNK3, MAPRE3-AS1, ENSG00000213453, SPATA31H1, FOSL2, LOC124907748, ENSG00000196085, ENSG00000288992, AC007317.1, RN7SL531P, THADA, C1GALT1C1L, SLC3A1, ENSG00000225156, AC016722.1, ENSG00000272663, AC068725.1,
ERLEC1, ENSG00000115239, RPS27A, CLHC1, LOC100129434, ACTG1P22, MIR4432, BCL11A, AC010733.2, COMMD1, ENSG00000260101, AFTPH, MIR4434, RN7SL341P, RN7SL211P, CEP68, VTRNA2-2P, AC007403.1, ENSG00000284932, AC017083.1, SNORA36C, MXD1, C2orf42, LOC124900538, DCTN1,
DQX1, LOXL3, RPS28P5, LOC102724482, MIR5000, ENSG00000233444, LINC01964, RETSAT, ELMOD3, CHMP3, LINC01943, ENSG00000283270, KMT5AP2, ENSG00000232931, COX5B, AC092675.1, PDCL3, AC092168.2, AC007278.2, SLC9A4, AC108051.1, LOC100631243, AC018802.2, AC096669.1, ENSG00000229457,
GMCL1P2, ENSG00000228551, BUB1, LOC105373554, TMEM87B, FBLN7, ZC3H6, ENSG00000237753, IL36A, AC104653.2, TMEM185B, ENSG00000288524, PROC, GPR17, RPL22P7, SMPD4BP, MZT2A, CCDC74A, DARS1, AC078882.1, ENSG00000228134, RRN3P4, AC009951.5, AC092484.1, ORC4,
MBD5, ENSG00000286335, CACNB4, ENSG00000213197, ENSG00000228837, AC074099.1, UPP2, PKP4, LINC01806, RNA5SP108, AC062022.2, PRPS1P1, SCN1A, MYO3B-AS1, SP5, LINC01124, ALDH7A1P2, LOC100289479, RPL5P7, AC016737.1, ENSG00000235655, ENSG00000290018, IFT70A, CHROMR, FKBP7,
CWC22, ENSG00000236153, FRZB, KRT8P10, OSGEPL1, OSGEPL1-AS1, MFSD6, ENSG00000290089, GLS, AC067945.2, MYO1B-AS1, TMEFF2, LINC01825, ENSG00000203435, STK17B, RNY4P34, BZW1, BZW1-AS1, CASP10, MTND5P31, KIAA2012-AS1, SNORD11B, RPL13AP12, ABI2, AC007879.1,
LOC105373854, CRYGC, RNA5SP118, LINC01878, LINC01614, ENSG00000288791, LOC107985984, IGFBP2, LOC124907978, DIRC3, TNS1, SLC23A3, ENSG00000280537, ENSG00000232789, GMPPA, AC053503.5, MIR4268, EPHA4, ENSG00000233751, ENSG00000224826, ENSG00000228446, LOC124906135, RNU6-451P, ENSG00000283202, ITM2C,
SPATA3, SNORD82, ALPI, NGEF, LOC101928881, UGT1A12P, UGT1A6, MSL3P1, ENSG00000279809, SH3BP4, ENSG00000231546, ENSG00000224252, ENSG00000220256, ENSG00000235861, PPP1R7, ENSG00000237940, ENSG00000291147, AL034548.1, ANGPT4, PTPRA, UBOX5-AS1, RPL21P2, LOC124900464, SLX4IP, TASP1,
ENSAP1, ENSG00000273998, ENSG00000202260, RN7SL14P, DZANK1, POLR3F, RPL12P12, RIN2, NAA20, LINC00261, NAPB, CST13P, ENSG00000227379, LOC124904986, ATP5MFP7, MYLK2, ASXL1, ENSG00000286311, SUN5, RALY-AS1, AL031668.1, MAP1LC3A, ENSG00000225336, RNU6-407P, ENSG00000224497,
SCAND1, NORAD, NDRG3, TTI1, RPRD1B, SNHG17, ENSG00000229976, CHD6, ENSG00000132832, SEMG1, AL021578.1, TP53TG5, RPL13P2, OCSTAMP, ENSG00000224565, NCOA3, LINC01271, MIR3194, LINC01524, AL121902.1, AL160413.1, CTCFL, ENSG00000225806, NELFCD, ENSG00000285091,
AL389889.2, LOC105372703, RBBP8NL, LOC105372710, AL499627.2, COL9A3, RNU1-134P, LINC01667, NCAM2, AP001596.1, BACH1-IT1, ENSG00000174680, KRTAP19-5, ENSG00000252045, ITSN1, CRYZL1, ENSG00000249209, ENSG00000189089, CBR3-AS1, ENSG00000223741, RNU6-696P, KCNJ6, DSCR4, ENSG00000289404, LINC00114,
AF129408.1, GET1, LOC124900473, LINC00323, ENSG00000280109, MX1, TFF3, NDUFV3, AP001062.1, ENSG00000236382, SLX9, LINC01547, MTCO1P3, COL18A1-AS2, COL18A1, CU104787.1, ENSG00000253481, LOC101929372, USP18, ENSG00000283583, AC004471.1, ESS2, GNB1L, RTL10, ENSG00000289960,
LINC00896, ENSG00000290981, SERPIND1, LINC01637, MAPK1, ENSG00000249333, ENSG00000225741, ENSG00000254308, ENSG00000253234, GNAZ, LOC124905170, RSPH14, CRYBB2, ENSG00000231933, LINC02559, ENSG00000213707, TTC28, ZNRF3-AS1, ENSG00000248751, RN7SL633P, ENSG00000230866, SLC5A4-AS1, AL022313.2, NCF4, KCTD17,
RN7SL385P, MAFF, ENSG00000261202, MIR4766, DNAJB7, TOB2, ENSG00000289841, MIR33A, SLC25A5P1, SNORD13P1, NDUFA6, AL021878.2, TCF20, LINC01315, RRP7A, RRP7BP, ARFGAP3, PNPLA5, RTL6, Z82243.1, PKDREJ, CERK, DENND6B, CHKB-DT, U62317.3,
AC090044.1, GRM7, BRPF1, RPUSD3, EMC3, ENSG00000291224, ATP2B2, HACL1, ENSG00000279465, SGO1, ENSG00000231304, ENSG00000289130, ENSG00000283563, MIR548AY, ENSG00000223899, RNU6ATAC4P, LRRFIP2, ENSG00000290046, AC097359.3, ENTPD3, ENSG00000223797, SEC22C, CCDC13-AS2, ZNF662, ZKSCAN7,
ZNF660, ENSG00000288717, ENSG00000288703, LTF, ENSG00000288718, CSPG5, PFKFB4, SLC25A20, APEH, INKA1, UBA7, LINC03143, ENSG00000232352, IFRD2, RNA5SP131, ENSG00000213587, IQCF5-AS1, RN7SL504P, GPR62, ACY1, AC097637.3, GLT8D1, ENSG00000275956, CHDH, IL17RB,
WNT5A-AS1, FAM3D, ENSG00000243295, FHIT, RPL10AP6, CADPS, MAGI1-AS1, UQCRHP4, FOXP1-AS1, LOC105377155, AC134508.1, ENSG00000163602, ENSG00000242960, AC107302.2, CGGBP1, ZNF654, LOC128031834, NSUN3, DHFR2, ENSG00000285635, LOC124909401, TBC1D23, RDUR, DUBR, ENSG00000244720,
PLCXD2, TMPRSS7, ZDHHC23, AC128687.2, LINC00901, ENSG00000274732, IGSF11-AS1, ENSG00000272967, WDR5B, ENSG00000229048, ENSG00000239804, ROPN1B, ALDH1L1-AS2, KLF15, LOC124906280, UROC1, RNA5SP138, LOC124900558, CFAP92, H1-10, ENSG00000248916, AC130888.1, ENSG00000249253, COL6A5, NUDT16L2P,
ENSG00000249020, DONSONP1, STAG1, SOX14, AC007159.1, FOXL2, FOXL2NB, EIF2AK1P1, LARP7P4, ENSG00000240477, SUCNR1, ARHGEF26, ARHGEF26-AS1, ENSG00000242152, ENSG00000174912, SCARNA7, KPNA4, KRT8P12, B3GALNT1, MTND4LP10, ENSG00000242178, ACTRT3, AC078802.1, ENSG00000234717, RPS27AP8,
ANAPC15P2, ENSG00000231888, RNU6-681P, ENSG00000270321, AC092939.1, FXR1, RNA5SP150, LOC105374243, ENSG00000244199, EIF3EP4, FETUB, HRG, SNORA4, MIR944, CLDN16, ENSG00000223812, ATP13A4, AC106706.1, MIR3137, AC128709.1, RPL36P7, ZNF876P, ZNF732, SPICP5, ZFYVE28,
CFAP99, RGS12, LYAR, EVC2, CRMP1, WFS1, VPS51P18, ENSG00000250942, LINC02498, CC2D2A, AC110790.1, ARAP2, MIR4801, AC027607.1, TLR1, TLR6, TMEM156, AC021148.2, RN7SL558P, ENSG00000231707, ENSG00000250568, LOC124900183, CHRNA9, RNU7-74P, UCHL1,
UCHL1-DT, ENSG00000249745, ENSG00000250863, LINC02475, GABRA2, ENSG00000249330, RPL22P13, ENSG00000272969, ENSG00000283156, ENSG00000290817, LINC02380, ENSG00000250340, ENSG00000205682, LOC100419046, LOC101930041, ENSG00000248547, ENSG00000198277, UGT2A1, FDCSP, RNA5SP163, NPFFR2, BTC, PARM1-AS1, AC107072.1, RPL7P17,
PAQR3, ENSG00000249307, ENSG00000248408, AC021192.1, SCPPPQ1, PPM1K, PPM1K-DT, RNU6-907P, RACK1P3, ENSG00000248750, STPG2-AS1, ENSG00000227118, ADH6, MIR1255A, CXXC4-AS1, RN7SL89P, GSTCD, ETNPPL, LRIT3, ENSG00000288692, ENSG00000288685, ANKRD50, LINC02377, ENSG00000201533, ENSG00000290022,
ENSG00000250189, AC108156.1, LRBA-AS1, FHIP1A-DT, AC023424.3, ENSG00000231841, CTSO, AC096736.1, ENSG00000249819, TMEM144, ENSG00000249367, ENSG00000249425, NPY5R, RPL35AP12, SCGB1D5P, AC080079.2, ENSG00000287188, AC080188.1, CBR4, ENSG00000248739, LINC02174, HPGD, ENSG00000251584, AC131094.1, WDR17,
ENSG00000249084, LINC01098, ENSG00000250839, LOC124900824, STOX2, SLED1, LRP2BP, SORBS2-AS1, AC108865.2, ENSG00000250658, AC093763.1, EXOC3, ENSG00000248537, RPS23P5, NENFP3, UQCRBP3, ENSG00000250662, RNA5SP178, AC026790.1, ENSG00000249557, ENSG00000213430, AC114930.1, LOC100533667, ENSG00000250984, ENSG00000248878,
AC034223.2, ENSG00000250672, RNU6-923P, ENSG00000271874, RNA5SP181, NUP155, EGFLAM, C9, SNORD72, C6, ENSG00000270513, ISL1-DT, ISL1, ENSG00000279638, ENSG00000249069, AC034238.2, ENSG00000251435, SETD9, AC008937.1, GAPT, PPWD1, ENSG00000253801, ENSG00000248884, H2BL1P, ATP5PFP4,
AC093283.1, F2RL1, LOC100422441, SCAMP1-AS1, THBS4-AS1, ENSG00000248192, ENSG00000249664, COX7C, ENSG00000284078, RNU6-727P, ENSG00000289274, ENSG00000278905, SLF1, KIAA0825, ARSK, SKIC3, ENSG00000249746, AC009126.1, ENSG00000251513, LIX1, ENSG00000250331, MTND4LP5, MTCO3P22, MTND3P19, FAM174A,
FAM174A-DT, LOC105379104, LOC101930276, PSMC1P5, RN7SKP122, FBXL17, ENSG00000286503, LOC285638, AC010468.2, ENSG00000224032, REEP5, CCDC112, ENSG00000248295, SEMA6A-AS1, SNCAIP-AS2, AC109464.1, ENSG00000250602, ENSG00000251680, FNIP1, ENSG00000273217, ENSG00000279584, ENSG00000283782, TCF7, AC005355.1, RNU6-456P,
C5orf24, SMAD5, CTB-1I21.1, NME5, RNU5B-4P, STING1, ENSG00000249215, AC008667.3, AC008667.4, LOC124900193, ANKHD1, ANKHD1-DT, ANKHD1-EIF4EBP3, VTRNA1-1, ENSG00000292256, PCDHB1-AS1, AC244517.9, PCDHB3, PCDHB8, ENSG00000279472, AC244517.7, PCDHB13, MIR5197, JAKMIP2-AS1, SPINK14,
ENSG00000289430, AC116312.1, ARHGEF37, PDE6A, ARSI, MYOZ3, ENSG00000247699, MIR146A, GABRA6-AS1, GABRA1, AC008415.1, ENSG00000253861, KCNIP1, ENSG00000280318, DUSP1, AC008429.3, BNIP1, ENSG00000253172, LINC01484, ENSG00000251670, MIR4634, AC146507.3, N4BP3, ZNF354B, LOC107986494,
ENSG00000278965, ENSG00000231228, LINC01962, MIR4638, AL357054.3, ENSG00000287293, ENSG00000274855, BPHL, LINC02525, TGILR, ENSG00000217566, ENSG00000260239, RPP40, ENSG00000215057, AL031123.5, ENSG00000219375, ELOVL2, RANBP9, RNU6-1114P, RNU6-190P, ENSG00000218976, ENSG00000287483, ENSG00000219582, ENSG00000217805, HFE,
ENSG00000220758, ZNF184, AL021918.5, GPR89P, H1-5, ENSG00000219392, AL358933.1, ZSCAN16-AS1, ENSG00000290051, TRIM27, RPS17P1, HLA-F, ENSG00000225864, AL645939.4, AL645939.5, HLA-L, ENSG00000224486, DHX16, MDC1-AS1, LINC00243, GTF2H4, ENSG00000288473, ENSG00000228432, HLA-B, AL671883.3,
HCP5, ENSG00000233902, TNF, MSH5, MSH5-SAPCD1, VARS1, SLC44A4, RNA5SP206, PRRT1, PPT2, PPT2-EGFL8, LOC100507547, ENSG00000285085, ENSG00000235040, UQCC2, RPL10A, LOC124900228, AL033519.5, PPIL1, ENSG00000286672, RNVU1-33, OARD1, MRPS10, ENSG00000231113, PTK7,
ENSG00000272170, DNPH1, ZNF318, LOC124901321, TMEM63B, MRPL14, ENSG00000286417, AL049555.1, RNU6-626P, ENSG00000226803, ENSG00000237643, LOC100132834, OOEP-AS1, SENP6, AL591030.1, MEI4, ENSG00000218748, ENSG00000279659, SH3BGRL2, AL359715.1, AL359715.2, ENSG00000214460, SNHG5, CGA, ENSG00000279616,
ENSG00000220130, ENSG00000289178, FUT9, FUT9-DT, MIR2113HG, AL590727.1, GRIK2, RPL21P65, GPR6, LAMA4, ENSG00000218428, ENSG00000217330, MCM9, LOC124901391, ENSG00000285691, ENSG00000213133, RSPO3, RPL5P18, MIR548H5, TAAR4P, TCF21, TARID, ENSG00000218772, ENSG00000277973, RNA5SP219,
AL031772.1, LOC100129554, AL033504.1, RNU6-813P, RNA5SP223, FBXO5, AL080276.2, LOC100420839, AMZ2P2, ACAT2, SOD2-OT1, ENSG00000286805, PACRG-AS1, Z97205.2, AL627443.1, LOC124901524, RPS6KA2-IT1, ENSG00000235008, LOC124901462, LOC102724220, AFDN, THBS2, BX322234.2, FAM120B, AC102953.2,
IQCE, ALG1L5P, ENSG00000236712, AC004879.1, VWDE, ENSG00000222974, AC005019.2, RAPGEF5, AC002480.2, RPL12P10, ENSG00000226329, TRA2A, MIR148A, AC010719.1, ENSG00000278020, ENSG00000278592, ENSG00000233830, AC005013.1, NOD1, KBTBD2, RP9, NCAPD2P1, RN7SL132P, LOC100419774, AC007349.1,
GPR141, ENSG00000290149, TRGC2, POU6F2-AS1, RALA, ENSG00000289403, COA1, MIR6837, RPL36AP27, NPC1L1, H2AZ2-DT, AC023669.2, LINC00525, AC020743.2, ENSG00000234304, RNU1-14P, ENSG00000218586, SNORA22B, VN1R32P, AC115220.3, ENSG00000213642, ENSG00000224669, AC114501.3, LINC03129, LINC00174,
PMS2P4, GTF2IP4, GTF2IRD1, RCC1L, ENSG00000227038, DTX2, ENSG00000232756, ENSG00000251276, DPY19L2P4, AC002456.1, SAMD9, MIR489, GNGT1, AC003092.1, LOC107986821, PPP1R9A-AS1, PON2, RNU6-364P, RPL7AP40, ZNF3, PMS2P1, ENSG00000272752, ENSG00000290682, ZCWPW1, ENSG00000225807,
MYL10, ORAI2, ENSG00000233025, ENSG00000279482, ENSG00000289613, LHFPL3, PIK3CG, LOC100419644, LOC100420226, ENSG00000225358, ENSG00000227371, RN7SKP277, ZNF800, SND1, LOC100418961, GARIN1B, ENSG00000241573, MESTIT1, TSGA13, MKLN1, MKLN1-AS, EEF1B2P6, RNU6-92P, AGBL3, AC009542.1,
ENSG00000279483, LOC100128052, MIR4468, ADCK2, TRBV7-1, TRBV13, TRBV12-5, TRBJ1-4, TRBJ1-3, TRBJ1-5, TRBJ1-6, AC073314.1, ATP6V0E2, LOC728743, GIMAP8, GIMAP2, ASIC3, LOC105375587, LOC124901789, ENSG00000285821, AC100810.3, ARHGEF10, LINC03021, LOC124901872, MSRA,
ENSG00000260093, AC034111.2, ENSG00000269954, TRMT9B, RNU6-842P, RNA5SP255, ENSG00000214366, ENSG00000255365, SGCZ, RPL9P20, AC124242.3, NAT1, AC105206.1, AC037459.2, AC107373.3, EBF2, EPHX2, SCARA3, ZNF395, EXTL3-AS1, ENSG00000259196, LINC00589, ENSG00000254086, UBXN8, TEX15,
LOC124906685, ENSG00000254111, AC084024.1, RNU6-988P, TACC1, HTRA4, ENSG00000253702, ENSG00000233109, ENSG00000253380, ENSG00000228801, AC064807.4, ENSG00000254314, AC022034.4, ENSG00000270980, SOX17, ENSG00000253114, ENSG00000253821, ENSG00000271377, ENSG00000254119, LINC01299, VCPIP1, ENSG00000245910, TCF24, ENSG00000253216, LINC01603,
SLCO5A1, ENSG00000253173, LACTB2, LOC105375903, ENSG00000253516, AC060765.1, NTAN1P2, ENSG00000253394, NECAB1, ENSG00000289502, FSBP, AC023632.5, RNU6-1209P, AC012339.1, ERICH5, RNU6-914P, RN7SL350P, ENSG00000221753, ENSG00000289284, ENSG00000202360, AP002907.1, AZIN1, ENSG00000289653, AC025370.2, AC012213.4,
ENSG00000289094, AC084114.1, ENSG00000225885, RNU6-12P, MIR548AZ, DEPTOR, LOC124902081, DERL1, LOC124902101, MIR548AA1, MIR548D1, AC090193.1, TMEM65, MTSS1, RN7SL329P, MIR1204, AC100822.1, AC131568.1, CYRIB, HPYR1, KHDRBS3, AC040914.1, GML, AC083841.3, ENSG00000243328,
GLI4, ZNF696, GSDMD, LOC100310756, ENSG00000255050, ZNF517, AL449043.1, ENSG00000231808, ENSG00000224092, LINC01231, MTCO2P11, ENSG00000237274, ENSG00000256968, LOC105375971, ENSG00000237137, CDCA4P1, AL450003.1, RN7SKP258, SCARNA8, GLRX3P1, LINC01239, AL357614.1, AL162388.2, UBAP2, ENSG00000288949,
ENSG00000227383, RNU2-50P, ATOSB, POLR1E, SHB, ENSG00000284611, PGM5, LOC124902178, MAMDC2-AS1, LOC101927234, ASS1P3, ENSG00000234819, LOC101927450, LNCARSR, ENSG00000270691, AL162726.1, ENSG00000228095, UBE2V1P10, NAA35, ENSG00000288903, ENSG00000285907, PAICSP2, MIR3910-1, ENSG00000290645, OMD,
CENPP, ENSG00000290685, ENSG00000200570, MIR1302-8, PTCSC2, ADIPINT, LOC105376174, STX17, ENSG00000255145, AL358937.1, MSANTD3-TMEFF1, CAVIN4, OR13C9, NIPSNAP3B, SLC44A1, RNU6-492P, KLF4, MUSK, RPS21P5, RPL32P22, KIAA1958, ENSG00000250068, FKBP15, SLC31A1, ORM1,
TEX48, TNC, LOC101928748, RPL35AP22, TLR4, ENSG00000285082, CUTALP, MIR601, RPL35, ARPC5L, ZBTB43, ENSG00000288995, ZNF79, TOR2A, DPM2, AL359091.4, ENSG00000224307, ENSG00000179082, RN7SL159P, TOR1B, AIF1L, RNU6-881P, AL358781.1, RAPGEF1, TTF1,
AK8, SPACA9, ADAMTSL2, OLFM1, EGFL7, LINC02908, FUT7, TPRN, TMEM203, NDOR1, MT-TV, MT-RNR2, MT-ND1, MT-TL1, MT-TI, MT-TQ, MT-TM, MT-ND5, MT-ND4, MT-TR, MT-TH, MT-TS2, MT-TL2, MT-ND4L, ENSG00000169084,
ZBED1, CD99P1, MIR6089, LINC03112, GYG2, LINC03070, AC079171.1, TRAPPC2, SCML2, MAP7D2, DDX53, RN7SL91P, MIR6134, ENSG00000236828, ENSG00000226781, ENSG00000225238, RPS15AP39, RNU6-202P, ENSG00000228847, ENSG00000228780, ENSG00000270280, MAOA, EFHC2, DUSP21, CHST7,
JADE3, ENSG00000232009, MIR532, MIR188, SHROOM4, TSR2, GNL3L, ARHGEF9, LOC128031833, AL034397.2, VSIG4, ENSG00000228328, YIPF6, ENSG00000289038, ENSG00000203588, CITED1, RNU6-1044P, DDX3P2, ENSG00000229661, ENSG00000225715, FAM133A, NAP1L3, SRPX2, ARMCX3, ENSG00000228275,
RNU6-589P, RAB40AL, Z95624.1, TCEAL9, RAB40A, ENSG00000224031, ENSG00000277673, MID2, RNU1-57P, ENSG00000241743, PLS3, ENSG00000214992, THOC2, SH2D1A, OR4W1P, ENSG00000225046, FIRRE, PABIR3, MMGT1, MIR892A, ENSG00000228855, TMEM185A, HMGB3, ZNF185, LOC105373373,
SRPK3, DNASE1L1, TAFAZZIN, G6PD, PRKY, DUX4L18, DUX4L19, ENSG00000114374, NLGN4Y, RBMY1HP, MIR429, MIR200A, AL390719.2, TNFRSF4, AL139287.1, ENSG00000274481, FNDC10, ENSG00000286989, CDK11A, TNFRSF14, ENSG00000238164, ENSG00000228037, ENSG00000289610, PRDM16, ARHGEF16,
LRRC47, Z98259.1, Z98259.3, ENSG00000285629, ENSG00000229519, PHF13, ENSG00000225126, SLC45A1, RPL7P7, GPR157, H6PD, RNA5SP40, TMEM201, RPL21P21, RN7SL731P, AL139424.3, ANGPTL7, AL031731.1, FBXO6, KAZN-AS1, TMEM51-AS1, DDI2, PLEKHM2, CLCNKB, CPLANE2,
SPATA21, ENSG00000236698, PADI6, LINC01654, MICOS10, MICOS10-DT, ENSG00000270136, ENSG00000226396, PLA2G5, ENSG00000289402, DDOST, AL031005.2, ENSG00000236936, C1QC, MIR4684, LUZP1, ZNF436-AS1, HMGCL, PNRC2, MIR6731, RUNX3, AL050344.1, CRYBG2, ENSG00000224129, RNU6-48P,
ENSG00000241547, LOC105376892, CHMP1AP1, ENSG00000238231, RN7SL559P, EYA3, SNORA44, SNORA61, YTHDF2, TMEM200B, ENSG00000289710, AL137857.1, MIR4420, SERINC2, EEF1A1P46, ADGRB2, SPOCD1, DCDC2B, ENSG00000270850, RN7SL122P, TMEM54, RNA5SP42, AL121988.1, GPR199P, CLSPN,
AGO3, MNMIP1, AIRIM, YRDC, C1orf122, ENSG00000284623, TUBB6P1, PPIE, PPT1, RNU6-1237P, GTF2F2P2, SLFNL1, AL445933.2, SVBP, C1orf210, CCDC24, RNU5F-1, SNORD46, SNORD38A, SNORD38B, UROD, HECTD3, DMBX1, CYP4X1, LINC00853,
ENSG00000225506, ENSG00000225762, FOXD2, AL691459.1, ENSG00000225028, SLC5A9, BEND5, AGBL4-AS1, ENSG00000225671, RNU6-1026P, ENSG00000232027, EPS15-AS1, ENSG00000227742, COA7, RNU6-969P, ZYG11A, SCP2, ENSG00000277397, CPT2, RPL37P7, LDLRAD1, MROH7, MROH7-TTC4, MIR4422, ENSG00000234204,
AC096543.1, ENSG00000286429, ENSG00000116652, RAVER2, ENSG00000233877, ENSG00000224570, AL513493.1, RN7SL854P, SGIP1, DNAI4, ENSG00000289394, WLS, NEGR1, RNU4ATAC8P, CRYZ, TYW3, AC133865.1, ENSG00000224493, ASB17, AC092813.1, AK5, NSRP1P1, GIPC2, PSAT1P3, LINC01781,
LOC101927434, ENSG00000242598, LINC01361, PRKACB, ENSG00000289881, LINC01555, SSX2IP, COL24A1, ENSG00000226394, ENSG00000287372, RN7SL653P, PRKAR1AP1, BTBD8, RPAP2, GLMN, ENSG00000223787, ENSG00000229992, RN7SL692P, FNBP1L, ALG14, TLCD4, TLCD4-RWDD3, LINC02607, LOC101060164, NDUFS5P2,
ENSG00000280040, FRRS1, AC118553.1, ENSG00000283761, ENSG00000225169, ENSG00000234332, VCAM1, AC093157.2, ENSG00000173810, ENSG00000289192, ELAPOR1, PSMA5, GNAI3, ENSG00000290117, LOC124900436, PGBP, UBE2FP3, INKA2-AS1, ENSG00000234388, MRPL53P1, ENSG00000233730, ENSG00000229101, LOC124900438, ENSG00000177173, CD58,
TTF2, CD101-AS1, VTCN1, LINC01525, TBX15, AL359915.1, LINC01780, REG4, NOTCH2, LOC124904631, NBPF8, ENSG00000290999, LOC124904641, FCGR1CP, POLR3C, RNF115, ENSG00000276975, ENSG00000230832, CCT8P1, CHD1L, AC241644.1, RNVU1-1, ENSG00000226500, LOC124904411, H2BC19P,
H2BC20P, ENSG00000290792, SV2A, PLEKHO1, CA14, AC242988.1, U4, HORMAD1, ENSG00000236713, CTXND2, SETDB1, CERS2, PSMD4, AL391069.3, MRPL9, OAZ3, C2CD4D, ENSG00000234614, CRCT1, LCE3D, LCE4A, IVL, LOC101928009, S100A14, DENND4B,
ENSG00000289935, MIR6737, JTB, JTB-DT, PMVK, AL451085.1, MUC1, MTX1, ASH1L-AS1, DAP3, YY1AP1, KHDC4, SLC25A44, MIR9-1HG, FCRL4, ENSG00000226520, PYDC5, OR10J4, ENSG00000276632, SLAMF9, KCNJ10, DCAF8, SLAMF1, ENSG00000275801, USF1,
MIR5187, RNU6-481P, AL592295.4, AL592295.5, COMMD6P1, AL831711.1, FCGR3A, RN7SL466P, ENSG00000289713, LOC127814295, RNU6-171P, LRRC52-AS1, AL356441.1, AL451074.5, ENSG00000234142, RPS18P4, GPR161, SFT2D2, AL031275.1, SELE, LOC101928628, LINC01681, MIR3120, MIR214, ENSG00000279061,
TNFSF18, ENSG00000289426, ENSG00000225591, ENSG00000181101, ENSG00000235628, ENSG00000228196, AL160286.3, ENSG00000227141, ENSG00000229407, ENSG00000270443, ENSG00000224040, RNU6-41P, SMG7, SMG7-AS1, FTH1P25, IVNS1ABP, RNU7-183P, HMCN1, RNU6-1240P, AL096803.4, AL138778.1, AL357793.2, CFHR3, CRB1, AL136322.1,
ENSG00000233040, ENSG00000228530, LOC124900414, RPL34P6, AC103925.1, RNPEP, LGR6, KDM5B, MGAT4EP, ENSG00000231547, ENSG00000236035, SNORA77, RPL13AP11, ENSG00000225063, RNU2-19P, SLC60A1, MIR6769B, MAPKAPK2, LOC124904498, AL137789.2, ENSG00000289071, LINC01774, MIR205HG, LAMB3, HSD11B1-AS1,
AL034351.3, KCNH1, TRAF5, AL356310.1, AL360091.3, AL360091.1, RPS5P4, AL592402.1, ENSG00000224584, ENSG00000223869, KCTD3, GPATCH2, SPATA17, LINC01653, RRP15, ENSG00000225561, SLC30A10, LOC124904668, RAB3GAP2, ENSG00000229399, RN7SKP49, MIR4742, DNAH14, ACBD3, MIXL1,
ITPKB, LOC124904530, COQ8A, RPS18P3, ENSG00000215812, SNAP47, AL139288.1, RNF187, RNA5S12, ENSG00000183929, MAP10, AL360006.1, ENSG00000236244, RPS15P2, AL355472.2, ENSG00000288760, ENSG00000282097, RN7SL668P, MIR1537, EDARADD, AC093426.2, RPL23AP20, BECN2, ENSG00000213026, TUBB8P6

Transcription factor: CEBPB (CCAAT enhancer binding protein beta)
